regulation of organelle organization
Homo sapiens, Harmonizome dataset GO Biological Process Annotations 2023

Any process that modulates the frequency, rate or extent of a process involved in the formation, arrangement of constituent parts, or disassembly of an organelle. (Gene Ontology, GO_0033043)

Link: http://amigo.geneontology.org/amigo/term/GO_0033043
Set type: biological process
Association: gene-biological process associations from curated gene annotations
Measurement: association by literature curation

Genes (101):
- ACTL6A (actin like 6A)
- ACTR5 (actin related protein 5)
- ACTR8 (actin related protein 8)
- AKAP9 (A-kinase anchoring protein 9)
- ARHGEF5 (Rho guanine nucleotide exchange factor 5)
- ARL6IP1 (ARL6 interacting reticulophagy regulator 1)
- ARMH3 (armadillo like helical domain containing 3)
- ATG12 (autophagy related 12)
- ATG5 (autophagy related 5)
- ATP13A2 (ATPase cation transporting 13A2)
- CAMSAP2 (calmodulin regulated spectrin associated protein family member 2)
- CAMSAP3 (calmodulin regulated spectrin associated protein family member 3)
- CAPN2 (calpain 2)
- CAPN6 (calpain 6)
- CENPV (centromere protein V)
- CLEC16A (C-type lectin domain containing 16A)
- CLIC4 (CLIC family member 4)
- CLN3 (CLN3 lysosomal/endosomal transmembrane protein, battenin)
- CPLANE2 (ciliogenesis and planar polarity effector complex subunit 2)
- DIAPH1 (diaphanous related formin 1)
- DNM1L (dynamin 1L)
- EHD3 (EH domain containing 3)
- EP300 (EP300 lysine acetyltransferase)
- EZR (ezrin)
- F11R (F11 receptor)
- FIS1 (fission, mitochondrial 1)
- GOLPH3 (golgi phosphoprotein 3)
- INO80 (INO80 complex ATPase subunit)
- INO80B (INO80 complex subunit B)
- INO80C (INO80 complex subunit C)
- INO80D (INO80 complex subunit D)
- INO80E (INO80 complex subunit E)
- LMAN1 (lectin, mannose binding 1)
- MAPK1 (mitogen-activated protein kinase 1)
- MAPK15 (mitogen-activated protein kinase 15)
- MAPK3 (mitogen-activated protein kinase 3)
- MAPT (microtubule associated protein tau)
- MARK2 (microtubule affinity regulating kinase 2)
- MAVS (mitochondrial antiviral signaling protein)
- MCRS1 (microspherule protein 1)
- MFF (mitochondrial fission factor)
- MGARP (mitochondria localized glutamic acid rich protein)
- MIEF2 (mitochondrial elongation factor 2)
- MSN (moesin)
- MTM1 (myotubularin 1)
- MUL1 (mitochondrial E3 ubiquitin protein ligase 1)
- MYO5A (myosin VA)
- NEXN (nexilin F-actin binding protein)
- NF2 (NF2, moesin-ezrin-radixin like (MERLIN) tumor suppressor)
- NFRKB (nuclear factor related to kappaB binding protein)
- PAK2 (p21 (RAC1) activated kinase 2)
- PARL (presenilin associated rhomboid like)
- PDCD10 (programmed cell death 10)
- PDE2A (phosphodiesterase 2A)
- PDE4DIP (phosphodiesterase 4D interacting protein)
- PINK1 (PTEN induced kinase 1)
- PJVK (pejvakin)
- PLXNB1 (plexin B1)
- PREB (prolactin regulatory element binding)
- PRKN (parkin RBR E3 ubiquitin protein ligase)
- PRMT6 (protein arginine methyltransferase 6)
- PTK2 (protein tyrosine kinase 2)
- RAB33B (RAB33B, member RAS oncogene family)
- RAP1GDS1 (Rap1 GTPase-GDP dissociation stimulator 1)
- RBSN (rabenosyn, RAB effector)
- RDX (radixin)
- RHOT1 (ras homolog family member T1)
- RUVBL1 (RuvB like AAA ATPase 1)
- RUVBL2 (RuvB like AAA ATPase 2)
- S100A8 (S100 calcium binding protein A8)
- S100A9 (S100 calcium binding protein A9)
- SAR1A (secretion associated Ras related GTPase 1A)
- SAR1B (secretion associated Ras related GTPase 1B)
- SCARB2 (scavenger receptor class B member 2)
- SFI1 (SFI1 centrin binding protein)
- SIRT7 (sirtuin 7)
- SLC30A9 (solute carrier family 30 member 9)
- SPATA4 (spermatogenesis associated 4)
- SPEF1 (sperm flagellar and cilia associated 1)
- SQSTM1 (sequestosome 1)
- STMN3 (stathmin 3)
- STOX1 (storkhead box 1)
- STX18 (syntaxin 18)
- STX5 (syntaxin 5)
- SURF4 (surfeit 4)
- SYDE1 (synapse defective Rho GTPase activating protein 1)
- SYT11 (synaptotagmin 11)
- TAOK1 (TAO kinase 1)
- TBC1D25 (TBC1 domain family member 25)
- TECPR1 (tectonin beta-propeller repeat containing 1)
- TFPT (TCF3 fusion partner)
- TJP1 (tight junction protein 1)
- TMED9 (transmembrane p24 trafficking protein 9)
- TMEM33 (transmembrane protein 33)
- TOM1 (target of myb1 membrane trafficking protein)
- UCHL5 (ubiquitin C-terminal hydrolase L5)
- USP6NL (USP6 N-terminal like)
- VPS11 (VPS11 core subunit of CORVET and HOPS complexes)
- VPS35 (VPS35 retromer complex component)
- YY1 (YY1 transcription factor)
- ZEB2 (zinc finger E-box binding homeobox 2)
